# Intermittent Tremor

Organism: Homo sapiens
Source: DisGeNET, all sources
Class: Sign or Symptom

Score 0.3 or more (9):
ACHE, ADORA2A, ADRB2, ATP7A, CHRM4, CYP2D6, HTR1A, SCN8A, TRH

UMLS: C0234372
